Organism: Homo sapiens
Source: DisGeNET, all sources
Class: Disease or Syndrome

Score below 0.1, mostly text-mined (6):
CYP2C9, LGALS1, TRPV1, SYMPK, GAL, UGT1A6

Disease: Upper gastrointestinal symptoms
UMLS: C0857493
